Gene list: MP_DECREASED_SUSCEPTIBILITY_TO_PICORNAVIRIDAE_INFECTION_INDUCED_MORBIDITY_MORTALITY
Species: Mus musculus
Database: MSigDB 2026.2.Mm, Mammalian Phenotype Ontology
Description: decreased likelihood that an organism will display the expected moribund state caused by a Picornaviridae infection or from components of or toxins produced by a virus from this Family
Exact source: MP:0031039

Members (8):
- Trim13 (tripartite motif-containing 13)
- Ube2s (ubiquitin-conjugating enzyme E2S)
- Oasl1 (2'-5' oligoadenylate synthetase-like 1)
- Nfkb1 (nuclear factor of kappa light polypeptide gene enhancer in B cells 1, p105)
- Peli3 (pellino 3)
- Uggt1 (UDP-glucose glycoprotein glucosyltransferase 1)
- Rnf144b (ring finger protein 144B)
- Trim29 (tripartite motif-containing 29)
